Transcription factor: NRL (neural retina leucine zipper)
Species: Homo sapiens
Database: TFLink, small- and large-scale evidence

Targets (4):
NR2E3, PDE6B, RBP3, RHO
